Reduced FEV1/FVC ratio
Homo sapiens, Human Phenotype Ontology gene annotations

Abnormally low FEV1/FVC (FEV1 - forced expiratory volume in 1 second; FVC forced vital capacity).

Identifier: HP:0030877
Synonyms: Obstructive deficit on pulmonary function test; Obstructive deficit on pulmonary function testing
Parent terms: is a Airway obstruction; is a Abnormality on pulmonary function testing

Genes with this phenotype in their diseases (8):
- CFTR (CF transmembrane conductance regulator): Idiopathic bronchiectasis (ORPHA:60033, frequent)
- DNAH11 (dynein axonemal heavy chain 11): primary ciliary dyskinesia 7 (OMIM:611884, 2/4)
- ENG (endoglin): telangiectasia, hereditary hemorrhagic, type 1 (OMIM:187300, 11/126)
- HLA-DPB1 (major histocompatibility complex, class II, DP beta 1): Chronic beryllium disease (ORPHA:133, frequent)
- POGLUT1 (protein O-glucosyltransferase 1): autosomal recessive limb-girdle muscular dystrophy type 2R1 (OMIM:617232, 3/4)
- SCNN1A (sodium channel epithelial 1 subunit alpha): Idiopathic bronchiectasis (ORPHA:60033, frequent)
- SCNN1B (sodium channel epithelial 1 subunit beta): Idiopathic bronchiectasis (ORPHA:60033, frequent)
- SCNN1G (sodium channel epithelial 1 subunit gamma): Idiopathic bronchiectasis (ORPHA:60033, frequent)
